Organism: Homo sapiens
Source: miEAA, GO Annotations indirect mature

microRNAs (216):
hsa-miR-6124 hsa-miR-4721 hsa-miR-205-5p hsa-miR-3914 hsa-miR-520b-3p hsa-miR-4779 hsa-miR-4438 hsa-miR-3125 hsa-miR-548m hsa-miR-335-5p hsa-miR-548g-5p hsa-miR-146b-5p hsa-miR-484 hsa-miR-4526 hsa-miR-6847-5p hsa-miR-4786-5p hsa-miR-1197 hsa-miR-151a-5p hsa-miR-29b-2-5p hsa-miR-5692a hsa-miR-4651 hsa-miR-8068 hsa-miR-5196-5p hsa-miR-6746-3p hsa-miR-8077
hsa-miR-1276 hsa-miR-873-5p hsa-miR-140-3p hsa-miR-6756-5p hsa-miR-449c-5p hsa-miR-5093 hsa-miR-520e-3p hsa-miR-93-5p hsa-miR-129-5p hsa-miR-372-3p hsa-miR-4665-5p hsa-miR-7704 hsa-miR-342-5p hsa-miR-548e-5p hsa-miR-149-5p hsa-miR-1343-5p hsa-miR-373-5p hsa-miR-941 hsa-miR-1275 hsa-miR-302d-3p hsa-miR-4768-3p hsa-miR-29b-1-5p hsa-miR-6131 hsa-miR-7161-3p hsa-miR-195-5p
hsa-miR-92a-2-5p hsa-miR-548c-3p hsa-miR-145-5p hsa-miR-5698 hsa-miR-17-5p hsa-miR-218-5p hsa-miR-138-5p hsa-miR-183-5p hsa-miR-4311 hsa-miR-98-5p hsa-miR-6747-5p hsa-miR-6126 hsa-miR-3185 hsa-miR-106a-5p hsa-miR-451b hsa-miR-8485 hsa-miR-3916 hsa-miR-548f-5p hsa-miR-4709-3p hsa-miR-6766-5p hsa-miR-607 hsa-miR-3973 hsa-miR-3606-3p hsa-miR-6864-5p hsa-miR-3925-5p
hsa-miR-548aj-5p hsa-miR-20b-5p hsa-miR-548x-5p hsa-miR-3180-5p hsa-miR-5010-5p hsa-miR-302a-3p hsa-miR-5004-5p hsa-miR-4447 hsa-miR-4511 hsa-miR-659-3p hsa-miR-548ba hsa-miR-6771-3p hsa-miR-3978 hsa-miR-26b-5p hsa-miR-3613-3p hsa-miR-20a-5p hsa-miR-3150a-3p hsa-miR-4777-3p hsa-miR-124-3p hsa-miR-3668 hsa-miR-93-3p hsa-miR-377-3p hsa-miR-4525 hsa-miR-521 hsa-miR-5088-5p
hsa-miR-3152-3p hsa-miR-15b-5p hsa-miR-4723-5p hsa-miR-4271 hsa-miR-6825-5p hsa-miR-582-3p hsa-miR-646 hsa-miR-4664-5p hsa-miR-497-5p hsa-miR-4790-3p hsa-miR-6507-5p hsa-miR-424-5p hsa-miR-4655-5p hsa-miR-1827 hsa-miR-151b hsa-miR-520g-3p hsa-miR-1252-5p hsa-miR-6780b-5p hsa-miR-2682-5p hsa-miR-520c-3p hsa-miR-371b-5p hsa-miR-8069 hsa-miR-146a-5p hsa-miR-1185-2-3p hsa-miR-628-5p
hsa-miR-5583-3p hsa-miR-6819-5p hsa-miR-3175 hsa-miR-1537-3p hsa-miR-7111-5p hsa-miR-6870-5p hsa-miR-608 hsa-miR-8075 hsa-miR-548ai hsa-miR-606 hsa-miR-7-5p hsa-miR-4463 hsa-miR-92a-3p hsa-miR-365a-3p hsa-miR-633 hsa-miR-583 hsa-miR-32-5p hsa-miR-3928-3p hsa-miR-4645-3p hsa-miR-582-5p hsa-miR-106b-5p hsa-miR-302e hsa-miR-625-5p hsa-miR-3148 hsa-miR-7151-3p
hsa-miR-4682 hsa-miR-6859-5p hsa-miR-651-3p hsa-miR-4437 hsa-miR-4712-3p hsa-miR-92b-3p hsa-miR-106b-3p hsa-miR-551b-5p hsa-miR-634 hsa-miR-6838-5p hsa-miR-6849-3p hsa-miR-6737-5p hsa-miR-4747-5p hsa-miR-3658 hsa-miR-203a-3p hsa-miR-570-5p hsa-miR-520a-3p hsa-miR-6134 hsa-miR-5579-5p hsa-miR-4279 hsa-miR-15a-5p hsa-miR-103a-3p hsa-miR-877-5p hsa-miR-877-3p hsa-miR-6763-5p
hsa-miR-4496 hsa-miR-373-3p hsa-miR-133a-3p hsa-miR-513a-3p hsa-miR-1185-1-3p hsa-miR-4699-5p hsa-miR-423-5p hsa-miR-519d-3p hsa-miR-1252-3p hsa-miR-665 hsa-miR-520d-3p hsa-miR-3133 hsa-miR-302c-3p hsa-miR-491-5p hsa-miR-548au-3p hsa-miR-520h hsa-miR-512-3p hsa-miR-5195-3p hsa-miR-3909 hsa-miR-3660 hsa-miR-548ag hsa-miR-27a-3p hsa-miR-4537 hsa-miR-545-3p hsa-miR-21-5p
hsa-miR-4635 hsa-miR-5087 hsa-miR-548p hsa-miR-6812-5p hsa-miR-34b-5p hsa-miR-133a-5p hsa-miR-513c-3p hsa-miR-939-5p hsa-miR-616-5p hsa-miR-526b-3p hsa-miR-302b-3p hsa-miR-4472 hsa-miR-7153-5p hsa-miR-7155-5p hsa-miR-16-5p hsa-miR-4725-3p

microRNA set: autolysosome (GO:0044754)
